# MYC (mouse)

Organism: Mus musculus
Source: Enrichr library TRANSFAC and JASPAR PWMs
Set type: genes with a predicted binding motif of a transcription factor near the promoter
Resource: http://jaspar.genereg.net/html/DOWNLOAD/

Genes (1699):
Mtarc1, Tmem69, Snrpf, Chlsn, Nfix, Hexa, Ihh, Rragb, Slc36a1, Calhm5, Ptbp1, Ptp4a1, Fn3krp, Ccdc120, Rap1gds1, Cfap126, Gpaa1, Acsf2, Sp140, Gng3, Fads1, Ripor3, Wsb1, Tspo2, Mex3d,
Gga2, Srp14, Slc24a1, Glud1, Ormdl2, Gpat2, Dnajb5, Me2, Timm50, Vmn2r42, Prelid3a, AI316807, Foxp2, Ube2b, Ctsg, Baz1b, Proser1, Glyr1, Rps19, Acot5, Dmac2, Ankrd9, 2700049A03Rik, Zgpat, Dlgap1,
Prorp, Cnppd1, Pdlim1, Myo10, Commd8, Cpt1b, Vmn2r32, Nicol1, Tmem43, Pwwp3a, Rps23-ps1, Drc3, Niban1, Riox2, Fgf4, Lamc3, Bex4, Igf2bp1, Il17d, Golim4, Yae1d1, Ctsd, Yap1, Prdx6, Ubap2,
Tmem222, Chchd4, Aup1, Ube2q1, Nle1, Cryga, P3h1, Themis3, Tfip11, Egln2, Krt26, Marchf8, Tmem72, Ino80e, Nxpe4, Pwwp4b, Pum2, Foxk1, Hdac2, Cpne3, Slc25a10, Nudt16l1, Smim24, Ikzf1, Tbl1xr1,
Ecsit, Elf4, Ntrk1, Lamp1, P3h2, Hps3, Vwa5b2, Pla2g4c, Gm4535, Nrsn1, Tbc1d13, Fam89b, Wt1, Rreb1, Zfp566, Orai2, Sycp3, Mcfd2, Defb25, D8Ertd738e, Tert, Gm5134, Rplp2, Chd1, Top1,
Dolk, Obi1, Mdn1, Tef, Trp53inp1, Uqcr11, Zfp146, Klf16, Ndel1, Tcte2, Ppia, 2310022B05Rik, Ptpn9, Comtd1, Pus1, Bcap29, Rflnb, Stac3, Hif3a, Sec22b, 2310057M21Rik, Obscn, Brd2, Apobr, Bhlhe41,
Gatad2a, Adad2, Etfbkmt, BC052040, Selenoh, Emilin3, Nfu1, Hcst, Trim46, Defb19, Rbp1, Txlng, Nr1i3, Mblac2, Zfp62, Sdf4, Rpl5, Tmem192, Morc2a, Sbno2, Vapa, Med17, Uap1l1, Ebna1bp2, Catsper3,
Ptprf, Fgf1, Lefty1, Spsb3, Ascl3, Brox, Tnfrsf4, Atp6ap1l, Snord116, Cebpa, Glt1d1, Akr1c14, Zbtb1, Rps23, Man1a2, Kank2, Tom1l2, Utp20, Brf2, Magt1, Lzts2, Cbs, Aldh1l1, Trpm7, Hoxc12,
Cbx3, Ercc6l2, Pak6, Wdr19, Steap1, Prmt3, Slc43a1, Pias4, Slc39a7, Il4i1b, Pstpip1, Bltp2, Jph1, Pdf, Otop3, Pipox, Camk2g, Prss41, Rpe, Tmem220, Ier3, Pomk, Rab35, Aven, Mael,
Stk4, Lztfl1, Cd37, Bcl11b, Tmem11, B3gnt2, Arl5c, Calcoco1, Aqp5, Ubox5, Adamts16, Prss42, Bcl2a1b, Vars1, Setd4, Gtpbp10, Bkgd, C8b, Nthl1, Ppy, Serf2, AI846148, Ipo5, Bccip, Tmem126b,
C1rl, Cdk5, Zfand4, Rcvrn, Txndc9, Mettl2, Atp6v1g1, Lpar3, Gpx1, Glb1, Cd164, Zdhhc23, Fam3c, Whrn, Kpna6, Foxo6, Ydjc, Aph1c, Sae1, Neurl1a, Mrpl45, BC066135, Abracl, Galk1, Tgif2,
Sox11, Zfr2, Zfp771, Atp6v1h, Tlr1, Cyp4f14, Mettl13, Ugcg, Rps6ka6, Zfp747l1, Ythdf1, Snx10, Vnn1, Ptma, Prr3, Hs3st3a1, Cfap58, Tex12, Gtf2a1l, Evc, Tanc2, Rfc1, Pip5k1c, Drg2, 1810009A15Rik,
Pigk, Lrrc8b, Ccnd3, Mif-ps6, Atp6v0b, Lrp3, Vwa2, Copz1, Cd300lg, Polr3g, Gpd1l, Clgn, Ubn1, Crlf3, Atoh7, Cuzd1, Scn5a, Rab3gap1, Tmem150a, Ddt, Coro1c, Sumo3, Septin9, Atoh8, Utrn,
Rpsa, Ppil6, 4921504E06Rik, Aspscr1, Inka1, Efhd1, Oaz1, Sapcd2, Cd70, Tafa4, Spint3, 2310009B15Rik, Tomm5, Itga9, Rragd, Slc52a3, Trpm1, Ms4a19, Cdk14, Lat2, Cd2, BC030307, Agtr1a, Shisal1, Git1,
B3gat2, Cstdc1, Ppat, Ccdc15, Zbtb5, Irf8, Adam11, 1700028K03Rik, Coro1b, Ifrd2, Sin3b, Mcm4, Pcsk6, Slco2a1, Sars2, Cd300ld4, Evc2, Acsm5, Cd300ld5, Pcbp1, H2ac8, Slc25a44, Zfp108, Gnb2, Ppp1r3c,
Actg1, Speer2, Ciart, Hormad1, Dvl2, Rorc, Zfp286, Rfx5, Ap1m1, Pdia2, Arhgap35, Tent5d, Lmtk3, Rp1, Taf1c, Ccdc125, Nudt16l2, Nfkb2, Cnbd2, Atp5mc1, Itgb6, Ehmt2, Spg21, Fkbp6, Zfp809,
Figla, Wee1, Abcc8, Zbtb35, Ubald1, Fam24b, Cuta, Rps12, Hes1, Septin11, Tjp3, Plb1, Dlx2, Snrpa, Gas7, Rhebl1, Crb2, Fetub, Slc35g3, Abcb6, Gstt2, Sim2, Nop2, Sirt6, Rida,
Jmy, Eme1, Lrfn4, Arid3c, Slc30a7, Kcnd1, Nnt, Zfp322a, Pola1, Pdp2, Ccer2, Tbc1d7, Paxip1, Wdr64, Faf1, M6pr, Pde2a, Litaf, Slc6a15, Arhgap12, Hoxd1, Homer2, Myf5, Dnaaf19, Cep41,
Lgals3bp, Abca13, Hmga2, Pard6b, Icam5, Capn3, Nubpl, Esco1, Thada, Taf8, Slc23a4, Ampd3, Smyd2, Fabp9, Tbcel, Gpkow, Aimp1, Ptprs, Nat10, Rpl14, Rint1, BC048355, Stat5a, Zfp459, Gk,
Khdc3, Gm1604b, Commd3, Cldn22, Tsen54, Pla2g2c, Tnpo2, Utp25, Fgd4, Nptn, Slc26a11, Rn4.5s, Arhgdig, Gjb4, Piezo1, Or2y6, Lrig3, Tfdp1, Plcxd2, Cxcl1, Rbm15b, Stk17b, Syt3, Rmp24, Mydgf,
Pcp2, Naa50, Ppip5k2, Tnfrsf8, Fndc1, Rab3d, Nudcd3, Abhd16b, Lfng, Polr3d, Tdrd9, Or10p21, Vapb, Nfib, Siah2, Washc5, Chac1, Sec14l5, Enpp5, Lrrc40, Tiam2, Tead1, A4galt, Golga5, Crb3,
Pdia5, Wdr4, Zfp663, Tmem59l, Rxrb, Clcn6, Slc41a3, Gm5148, Set, Dohh, Paics, Pla2g2f, Cdt1, Igbp1, Nudt9, Dph2, C1qtnf7, Fras1, Zdhhc1, Rerg, Rpp40, Fam184b, Cnfn, Pdpn, Pcyox1,
Lhx9, Cdhr3, Slc25a1, Rapgef3, Ccl28, Gla, Vamp7, Zfp82, Lmna, Pprc1, Steap3, Pyroxd1, Mcur1, Cep295, Ltap1, Lrrc74a, Dctn1, Arsa, Taf6l, Il2, Snx18, Or1ad1, Lrsam1, Ldhd, Ldb1,
Klhl6, Alox5ap, Abca15, Slc9c1, Ptpdc1, Fgf16, Fbxo15, Usp4, Sbk2, Gtf3c4, Cul3, Cd244a, Gstm2, Rgs11, Slc2a9, Nek3, Uqcc6, Spata16, Spmap1, Ccnd2, Alg1, Neb, Rmc1, Fgf6, Sap130,
Trim39, Ubfd1, Btbd6, 9130401M01Rik, Hlcs, Frk, Mrpl24, Lnx1, Ndufaf2, Amigo1, Cd300e, Stub1, Vgf, Plbd1, Ttc12, Pars2, Rab23, Gnb5, Cthrc1, Preb, Rimbp2, Vdac2, Dtnbp1, Ms4a10, Ppp1r35,
Lipe, Utp23, Utp18, Ampd2, Ogdh, Cdk8, Nop56, Osbp2, Klf6, Dock9, Ect2l, Rfesd, Ssr2, Xlr5c, Grin3a, Pus7l, Zdhhc17, Rrp36, B3galt6, Glp2r, Hook2, Smtnl1, Coprs, Ltbr, Prdx3,
Pnldc1, LOC100504473, Mei1, Slc29a3, Dhcr7, Plekho1, Lactb2, Klc4, Ccna1, Tmppe, Eef2, Lrrtm2, Poglut1, Mras, Grifin, STRA13, Krt1, Rai14, Irgc, Kif26b, Camkv, AI118078, Zbtb8b, Atp6v0a2, Slc25a36,
Hif1a, Gnl1, Ccdc180, Arhgap15, Txlna, Dmwd, Plp2, Zfp316, Or8s5, 4930526I15Rik, Atic, Slc35b2, Tnfrsf19, Ly6g6f, Tgm3, Tcn2, Nup88, Bcl2a1d, Ssr4, Art1, Atp5po, BC048403, Kbtbd7, Tpbgl, Ezr,
Cnksr3, Hirip3, Gaa, Rad9a, Nutf2, BC055111, Pla2g2e, Plin3, Ssxb5, Vstm4, Krt78, Rps28, H2-M2, Mxd3, Ankrd28, Gpr12, Ankle1, Ffar2, Sgta, Dnaja3, Cacna1d, Irak4, Zfp933, Pkd1l3, Bend3,
Hnmt, Krt82, Cyp24a1, Tmc6, Sardh, Kdm4c, Rnf121, Stambpl1, Nox3, Gabrd, Ptp4a3, Son, Cstf1, Mettl16, Asxl3, Eif4g2, Trip6, Galnt9, Mecr, Tmed1, Cacna1f, Lrrc73, Ercc8, Usp28, Piwil1,
Cdk20, Muc2, Get4, Washc1, Socs5, Rpl30, Iqcf5, Ngef, Caskin2, Pdk1, Mbnl1, Cnnm1, BC018465, Hat1, Extl2, Lonp1, Nim1k, Plod3, Elovl4, Irf7, Gm128, Camkk2, Dnase2a, Retreg2, Prok2,
Pakap, Ccnl2, Gmeb1, Slc16a12, Fars2, Speg, Usp2, Tln1, Tmem185b, Dusp9, Cdh3, Trpm3, Pced1a, Map7, Gemin4, Mbtd1, Gng7, Coa3, Cfap47, Abhd17b, Gfod1, Stmn1, Krtap5-5, Otud1, Dpm2,
Rpl13a, Patz1, Dnase1l2, Adgrb2, Mapkapk3, Lrp2, Exosc5, Uck1, Socs7, Krtap10-20, Bhlha15, Pex10, Tgm1, Inmt, Zfp593, U2af2, Galp, Slc47a2, Slco2b1, Ky, Fam32a, Trir, Syk, Fut2, Dnmt3a,
Lpar2, Gpr179, Khsrp, Ccdc9, Bax, Ctsk, Mns1, Skic8, Cimip1, Cmss1, Epb41l4b, Ttc39a, Pcgf2, Islr2, Gjb5, Cdkn1b, Ccnj, Nxf2, Matcap1, Hoxa1, Siral2, Unc45b, Ccr7, Pnpla5, Rab5a,
Pcx, Stat3, Wfdc12, Tpbg, Lmx1a, Bri3, Med20, Elovl1, Ntsr2, Zfp1004, Mill2, Rcan3, Cdh15, Khdrbs1, Cbx5, Zmym6, Helt, Madd, Zfp1005, Grxcr2, Rnase11, Uqcrq, Atg4d, Siglech, AI987944,
Net1, Rpia, Xpot, Nmu, Hspbap1, Nagpa, Lgr6, Sgcd, Cinp, Lamtor5, Sncb, Gps2, Pdzk1ip1, Srd5a3, En1, Echdc2, AW549877, Med13, Cadm4, Yipf2, Msi2, Timm9, Usp27x, Usp31, Adk,
Bysl, Laptm4b, Cfap57, Klhl22, Lamtor4, Psmc6, Tmc8, Dthd1, Chsy1, Adar, Rab11fip1, Naa40, Itgb1bp1, Dhx35, Nme1, En2, Gm1140, Zfp420, Itpr3, Sh2d5, Nme6, Washc2, Prss8, Hcfc2, Or1f19,
Sbno1, Grik5, Eci2, Kbtbd8, Oxnad1, Acox2, Surf1, Mtfp1, Zfp558, Tmem273, Vipas39, Prim2, Ran, Abcc10, Tssk4, Kcnh4, Tmem126a, Abca2, Hus1, Zfp846, Tgfbr3, Zbtb40, Fastkd3, Farsb, Atp6v0d1,
Cfap144, Mthfd2l, Hnrnpf, BC048644, Fxyd4, Adh5, Spmap2, Itsn1, Rab3il1, Slc49a4, BC031353, Hectd3, Mcoln1, Timm8a1, Dcaf13, Rac1, D16Ertd472e, Phc2, Slc35h1, Krtap10-4, Ache, Slc61a1, Ing5, Fam131b, Lrrc10,
Mark3, Impa2, Slc8b1, Clcn2, Znrf3, Max, Dpp6, Ten1, Gjc1, Abcb1b, Slc1a6, Mrpl40, Eif4b, Dyrk1b, Hexd, Pde4a, Qtrt1, Spon1, Coq8a, Eif4h, Clcn7, Rabep1, Kctd9, Tpp2, Epb41l3,
Fgfr2, Mrpl41, Erlin1, Arrdc4, Vcam1, Izumo4, Golt1a, Cc2d1b, Mthfr, Nfkbib, Mmp23, Mapk1ip1, Trmo, Diaph1, Trafd1, Nceh1, Rsad1, Tmem184a, Bcdin3d, Oser1, Lrfn2, Snx29, Cops7a, Card10, Rprml,
Ankfy1, Cmtm6, Avpi1, Aloxe3, Cdv3, Ntpcr, Myl2, C1qtnf2, Etl4, Gpr65, Snord116l2, Tbc1d24, Gtf2h1, Taf7l, Zfp219, Itgb2, Eif5a2, Eppin, Zdhhc11, Pde7b, Pdxk, Sirt1, Gns, Tmem181a, Mfsd12,
Fam217b, Adgrf3, Bnc2, Slc26a10, Prdx5, Nlrp5, Klf9, Inpp4a, Adam6a, Sfpq, Gtf2a1, Foxd3, Brat1, Hdgf, Slc12a8, Retn, 4831426I19RIK, Ccne2, Pdcd2, Vma21, Picalm, Vav2, Crebrf, Or5c1, Pdcd6ip,
Gjb3, Adora3, Neurl2, Sord, Retnlg, Foxo3, Pdia4, Get3, Plec, Actn2, Gipc2, Tgm7, Fam178b, Tmem100, Upf3a, Dctpp1, Derl1, Ccdc85b, Srbd1, Plpp4, Psmc2, Fbp2, 1810055G02Rik, Cyp26c1, Hoxc13,
Myrip, Tceal6, Selenos, Pnma3, Ubxn7, Nme2, Tmem144, G6pc1, Slc7a5, Taar9, Mlycd, Scamp1, Mbd3, Bmp6, Sohlh1, Defb1, Htr4, Defb29, Klf4, Pxmp2, Dnmt1, Gfra4, Atf7ip, Sox8, Diras1,
Ngp, Pten, Usp35, Bhlhe40, Ttc21b, 2510039O18Rik, Chmp1b2, Rbm46, Gm14692, Wdr31, Fastkd5, Znrf2, Or2t45, Zfp874b, Rragc, Crispld2, Tmem97, Sack1f, Aurka, Npm3, Ugt8a, Sgsm2, Gpr18, Kcnj9, Lama1,
Ankrd24, Akap11, Zpbp2, Kcns1, Cep85, Pbrm1, Ccdc22, Pdzph1, Tstd2, Mettl3, Bcl2a1a, Hspa8, Bloc1s1, Srfbp1, Ciao3, Fhip2a, Slc1a2, Prokr1, Fam169a, Zranb2, Catsperd, Ric1, Nhlrc3, Cdh8, Utp4,
Fyb1, Polr3gl, Trappc5, Rangrf, Mif, Lpcat4, Hyal1, Cplx3, Epn1, Atp13a3, H2az1, Gm11992, Tec, F10, Dctd, Cst7, Alg9, Rmnd1, Gcat, Oaf, Msto1, Ssu72, Tada1, 6430548M08Rik, Eno3,
Pdilt, Nup188, Anxa2, Serpinb9e, Fam163b, Bpifa3, Got2, Slc20a1, Vsnl1, Klf11, Adam6b, Gadd45b, Lxn, Napa, Zc2hc1c, Zfp292, Tatdn2, Chchd2l2, Zfp708, Syt8, Arfgef2, Mucl2, Dusp12, Sv2c, Srm,
Slc12a9, Slc16a3, Myocd, Hoxd9, C78339, Mxi1, Crocc, Gpr63, Igf2bp3, Smarca2, Mcph1, Nob1, Sgsh, Amn, Shmt1, Crls1, Mafk, Vmn1r55, Tulp4, Prdm4, Tmem132e, Atxn3, Elavl4, Cyb561, Hpgd,
Hspe1, Psmb10, Ppp1r3b, Sdc4, Tdrd1, Tcof1, Tmem209, C1qa, Perp, Mgll, Tfpi, Igfbp2, A430005L14Rik, Ctnnal1, Pvr, Mcoln2, Ctbp2, Supt7l, N4bp3, Alad, Tmed7, Ung, Ikzf3, Slc22a16, Cbln4,
Kcnk18, Trim3, Azin1, Pttg1ip2, Calb1, Gjb6, Alpl, Hhipl1, Rnft2, Ears2, Myl3, Prune2, Dbil5, Kcnj5, Tle6, Piwil2, Tmem108, Mtdh, Mymk, Hnrnph2, Dcph1, Ankfn1, Diablo, Hoxb7, Acot11,
Ccr4, Fbxo27, Akr1b1, Pfn1, Slc51a, Irak3, Fam78b, Dtx2, Spata13, Rnf125, S100a11, Prss52, F7, Adcy3, Cdh16, Dclk2, Prr23a1, Slc26a4, Aatf, Pnpo, Ldhal6b, Gtf2h5, Jade1, Tbkbp1, Rarres2,
Homer1, C1qtnf1, Pkn1, Spring1, Prss35, Mboat1, Igf2r, Itgad, Sh2b3, Mettl23, Snrpn, Socs2, Treml1, Gnpda1, Prr18, Pbxip1, Or10ak7, Dlg1, Odc1, Pgf, Slc17a2, Sybu, Batf3, Gtf3a, Gskip,
Klf15, Jakmip3, Amdhd2, Bola1, Emilin2, Dgkg, Ccdc6, Supv3l1, Cln3, G3bp1, Smad2, Ajm1, Mtx3, Sppl3, Fancf, Pfkfb3, Ermap, 4930590J08Rik, Ston2, Irak1bp1, Zfp202, Ssmem1, Aen, Kif6, Prtg,
C2cd4a, Snx8, Zdhhc16, Vmn2r49, Maff, Gpd1, Crtc1, Mrpl2, Foxred2, Apex1, Guk1, Eid1, Hspa4, Gtf2ird2, Cracr2a, Nae1, Smim9, Manbal, Sycp2, Zfp819, Ackr5, Slc37a3, Esrra, Vps26a, Armc12,
Entpd3, Scrib, Nup54, Metap1d, Sfswap, Radx, Taf9b, Rad50, Rpp38, Dtymk, Cct5, Selplg, Rhbdl1, Raet1a, Stk40, Nsun5, Zfp296, Prr16, Lat, Or5d39, Vps16, Ctc1, Armc3, Cd24a, Polr1g,
Cfap20, Nubp2, Sgo1, Polg, Fgfrl1, Lyplal1, Fbxl12, Ccdc33, Atf4, Pim1, Epha2, Ddah1, Nup50, Natd1, Vps33a, Mepe, Ldha, Taf1d, Trim13, Gramd1a, Trhr2, Ndufa7, Fbxl19, Prep, Fkbp5,
Asphd2, Ak1, Msl2, Ssu2, Polr2h, Eif4g1, Rrn3, Fam117b, Tuba1b, Mrpl23, Smg9, Slc51b, Or5m9, Jpt2, Sfxn2, Rassf3, Phkg1, Ppfibp2, Arrb2, Tada2a, Pusl1, Kiss1, Gmppb, Cth, Gm6788,
Ubl4a, Igf1r, Slc27a6, Morc4, Slc22a12, Cpvl, Surf2, Hspd1, Rcbtb1, Sycp1, Rnh1, Ankrd12, Dusp2, Arhgef4, Hapstr1, Zbtb25, Ap5z1, Manf, Slf2, Rcc2, Osgep, Adtrp, Adipor2, Or12j4, 4930447C04Rik,
Nup42, Spmip6, Emid1, Ipo8, Sir2l1, Atp6v1a, Mxd4, Septin7, AI837181, Myh7b, Per1, Cdk4, Trmt2a, Tyms, Itgb5, Tbx4, Myh11, Zfp667, G6pc3, Sack1h, Snord116l1, Pspc1, Acot6, Trappc8, Cimip6,
Fgf14, Pnpla7, Lrrc52, Ppp2r5d, Epb41l2, Parpbp, Fbxl22, Marveld3, Taf4b, Nek6, Lrrc10b, Tpst2, Lmnb1, Anxa6, Ppp1r1b, Rrp15, Mnt, Arl2, Fzd9, Smpd2, Bzw2, Kcnj6, Zdhhc8, Mlh3, Naxe,
Gpr176, Neu2, Trim28, Atg3, Col18a1, Scamp3, Rhox3a, Usp8, Art5, Mettl27, Gna13, Pnkd, Qrich2, Tpm1, Eif5a, Prmt1, Slc35a5, Sdc1, Cluh, Ifna2, Cfap263, Abcb1a, Washc4, Stum, Hsdl1,
Ccdc158, Zfp386, Pgcka1, Ercc6, Or6s1, Srsf5, Slc39a9, Sgk3, E2f8, Ceacam10, Ppm1a, Acaa2, Tle4, Ythdf3, Sptbn4, Accsl, Hypk, Hmgcl, Crybb3, Crat, Helb, Treml2, Cntd1, Sack1g, Pdss1,
Ubap2l, Wdr86, Castor1, Cecr2, Snhg11, Nmnat3, 2610318N02Rik, Map3k20, Ntrk2, Ppp1r13l, Psme3, Slc7a2, Ilf3, Bdnf, Ddn, Kbtbd11, Elmo1, Krtap10-22, Ppp1r14b, Acox1, Asic1, Lig1, Anp32b, Dhx16, Psrc1,
Reg3b, Camk2d, Anapc7, Cep162, Gk2, Grin1, Adamts17, Atp2c2, Zfp239, Polr2g, Chrm1, Tle3, Nxpe2, Wnt9b, Rplp1, Kif3c, Pmf1, Numb, Dhx40, Thbs3, Cox4i2, Nfasc, Garem2, Rpusd4, Gxylt2,
Zfp953, Cfap74, Parva, Krtcap3, Podxl2, Slurp2, Dntt, Tasp1, Nup210, Wdr62, Tsr1, Msh6, Pcdhga12, Mtus1, Tmem132c, Hhatl, Zdhhc3, T2, Pfdn4, Pip4p1, Pold3, Cort, Zzz3, Tnfaip3, BC085271,
Cby2, Mfsd1, Clpp, Bmyc, 1700001K19Rik, Cenpc1, Or13c7c, Serpinb10, Aurkb, P3h4, Parp11, Mtrr, Hps5, Exosc7, Klf5, Ctsf, Ap3m1, Sec62, Stmnd1, Wdr89, Ppm1h, Rnf145, Iqcf6, Bmp10
